Organism: Mus musculus
Source: miEAA, miRPathDB GO Biological process mature

microRNAs (1):
mmu-miR-33-5p

microRNA set: IRE1-mediated unfolded protein response
